# positive regulation of monocyte chemotaxis

Organism: Homo sapiens
Source: miEAA, miRPathDB GO Biological process mature

microRNAs (2):
hsa-let-7g-3p, hsa-miR-146a-5p
